HNF4G (Homo sapiens): relations recorded in curated interaction databases

HNF4G interacts with COPS5 (BIND/BioGRID/HPRD) [PMID 15604093]; DNMT3L (BioGRID) [PMID 24952347]; GAPDH (BIND/BioGRID/HPRD) [PMID 15604093]; HAX1 (BIND/BioGRID) [PMID 15604093]; HLF (IntAct/BioGRID) [PMID 20211142]; HMGN2 (IntAct/BioGRID) [PMID 30021884]; NCOA1 (BIND/BioGRID) [PMID 15604093, 23975195]; NR0B2 (BIND/BioGRID/HPRD) [PMID 15604093]; NSD1 (BioGRID) [PMID 23975195]; PNRC1 (BIND/BioGRID/HPRD) [PMID 15604093]; PNRC2 (BIND/BioGRID/HPRD) [PMID 15604093]; PRDX6 (BIND/BioGRID/HPRD) [PMID 15604093]; PSMC5 (BIND/BioGRID) [PMID 15604093]; RANBP9 (BIND/BioGRID/HPRD) [PMID 15604093]; TNNI2 (BIND/BioGRID) [PMID 15604093]; ZNF629 (IntAct/BioGRID) [PMID 32296183].